growth cone
Rattus norvegicus, Gene Ontology annotations

The migrating motile tip of a growing neuron projection, where actin accumulates, and the actin cytoskeleton is the most dynamic.

Identifier: GO:0030426
Parent terms: is a site of polarized growth; part of distal axon
Child terms with annotated genes: growth cone membrane (9); dendritic growth cone (12); axonal growth cone (46); central region of growth cone (7); peripheral region of growth cone (3); growth cone lamellipodium (3); growth cone filopodium (4)
Aspect: cellular component
Evidence codes: IBA biological aspect of ancestor; IDA direct assay; IEA electronic annotation; ISO sequence orthology; ISS sequence or structural similarity; TAS traceable author statement

Genes annotated directly (113):
- Abl1 (ABL proto-oncogene 1, non-receptor tyrosine kinase): located in, IDA PMID:11891774
- Adcy10 (adenylate cyclase 10): located in, IDA PMID:16964251
- Als2 (alsin Rho guanine nucleotide exchange factor ALS2): located in, IDA PMID:16049005
- Amfr (autocrine motility factor receptor): located in, IDA PMID:10820431
- Apbb1 (amyloid beta precursor protein binding family B member 1): located in, IDA PMID:19343227; ISS; IEA; ISO
- Apc (APC regulator of WNT signaling pathway): located in, IDA PMID:16303851; ISO
- App (amyloid beta precursor protein): located in, IDA PMID:12843239; IEA
- Arhgap4 (Rho GTPase activating protein 4): located in, IDA PMID:17804252
- Arhgef7 (Rho guanine nucleotide exchange factor 7): located in, IDA PMID:12226077
- Arpc2 (actin related protein 2/3 complex, subunit 2): located in, IDA PMID:10797548
- Arpc5 (actin related protein 2/3 complex, subunit 5): located in, IDA PMID:18256280
- Calm1 (calmodulin 1): located in, IDA PMID:7492944; IEA
- Calm2 (calmodulin 2): located in, IDA PMID:7492944; IEA
- Calm3 (calmodulin 3): located in, IDA PMID:7492944; IEA
- Cbarp (CACN subunit beta associated regulatory protein): colocalizes with, IEA | located in, ISO
- Cbl (Cbl proto-oncogene): located in, IDA PMID:15128873
- Cd2ap (CD2-associated protein): is active in, ISO
- Cdk5 (cyclin-dependent kinase 5): located in, IDA (part of brain; part of cerebellar neuron; part of brain; part of hippocampal neuron) PMID:10683146; IDA PMID:8846918; IEA
- Cdk5r1 (cyclin-dependent kinase 5 regulatory subunit 1): is active in, IBA | located in, IDA PMID:12832520; IDA PMID:8846918
- Cdk5r2 (cyclin-dependent kinase 5 regulatory subunit 2): is active in, IBA | located in, IDA (part of brain; part of cerebellar neuron; part of brain; part of hippocampal neuron) PMID:10683146
- Cfl1 (cofilin 1): located in, IDA PMID:24515839; IEA
- Chrna7 (cholinergic receptor nicotinic alpha 7 subunit): located in, IDA PMID:12645078
- Clu (clusterin): located in, IDA PMID:16038898
- Cpeb1 (cytoplasmic polyadenylation element binding protein 1): located in, IDA PMID:19864575
- Crp (C-reactive protein): located in, IDA PMID:22090504
- Csnk1e (casein kinase 1, epsilon): located in, IDA PMID:21698236
- Ctnnd1 (catenin delta 1): located in, IDA PMID:12727444
- Ctsz (cathepsin Z): located in, IDA PMID:19433310
- Cttn (cortactin): colocalizes with, IDA PMID:21210813 | located in, IDA PMID:12835311
- Cxadr (CXADR cell adhesion molecule): located in, ISS; ISO
- Dclk1 (doublecortin-like kinase 1): located in, IDA PMID:23001563
- Dcx (doublecortin): located in, IDA PMID:19726658
- Dicer1 (dicer 1 ribonuclease III): located in, IDA PMID:16723529
- Dlg3 (discs large MAGUK scaffold protein 3): located in, IDA PMID:12738960
- Dnm2 (dynamin 2): colocalizes with, IDA PMID:21210813
- Dpysl2 (dihydropyrimidinase-like 2): located in, IDA PMID:7472434
- Dpysl3 (dihydropyrimidinase-like 3): located in, IDA PMID:12684468; IDA PMID:17301178; IEA
- Dtnbp1 (dystrobrevin binding protein 1): located in, ISS; ISO
- Dvl1 (dishevelled segment polarity protein 1): located in, IDA PMID:15608632; IEA; ISO
- Elavl4 (ELAV like RNA binding protein 4): located in, IDA PMID:15389607; IEA
- Eno1 (enolase 1): located in, IDA PMID:19433310
- Eno2 (enolase 2): located in, IDA PMID:19433310
- Erc2 (ELKS/RAB6-interacting/CAST family member 2): located in, IDA PMID:12163476
- Exoc4 (exocyst complex component 4): located in, IDA PMID:12738960
- Fez1 (fasciculation and elongation protein zeta 1): located in, IDA PMID:12874605
- Fkbp15 (FKBP prolyl isomerase family member 15): is active in, IBA | located in, IEA; ISO
- Fmr1 (fragile X messenger ribonucleoprotein 1): located in, IDA PMID:16098134; ISS; IEA; ISO
- Fscn1 (fascin actin-bundling protein 1): is active in, IBA | located in, IDA PMID:7933116; IEA; ISO
- Fscn3 (fascin actin-bundling protein 3): is active in, IBA
- Gap43 (growth associated protein 43): located in, TAS PMID:2437653; IEA
- Git1 (GIT ArfGAP 1): located in, IDA PMID:12629171
- Gria2 (glutamate ionotropic receptor AMPA type subunit 2): located in, IDA PMID:12554656
- Hap1 (huntingtin-associated protein 1): located in, IDA PMID:10924259; IEA
- Hnrnpr (heterogeneous nuclear ribonucleoprotein R): located in, IDA PMID:14623865
- Inpp5j (inositol polyphosphate-5-phosphatase J): located in, IDA PMID:16280363; IEA; ISO
- Itga3 (integrin subunit alpha 3): located in, IDA PMID:16987960
- Itga4 (integrin subunit alpha 4): located in, IDA PMID:12486170
- Katna1 (katanin catalytic subunit A1): located in, IDA PMID:15944385
- Katnb1 (katanin regulatory subunit B1): located in, IDA PMID:15944385
- Kif3c (kinesin family member 3C): located in, IDA PMID:23843507
- Klc1 (kinesin light chain 1): located in, IDA PMID:14970196; IEA
- Lmtk2 (lemur tyrosine kinase 2): located in, IDA PMID:12832520
- Map1b (microtubule-associated protein 1B): located in, IDA PMID:17870250
- Mapt (microtubule-associated protein tau): located in, ISS; ISO
- Marcks (myristoylated alanine rich protein kinase C substrate): located in, IDA PMID:16987960
- Myo1a (myosin IA): located in, IDA PMID:8635202
- Ncam1 (neural cell adhesion molecule 1): located in, TAS PMID:15865439; ISO
- Nefl (neurofilament light chain): located in, IDA PMID:12226091
- Nrp1 (neuropilin 1): located in, IDA PMID:9288754
- Ntrk2 (neurotrophic receptor tyrosine kinase 2): located in, IDA PMID:17079678
- Orai1 (ORAI calcium release-activated calcium modulator 1): located in, IDA PMID:22712562
- Orai2 (ORAI calcium release-activated calcium modulator 2): located in, IDA PMID:22712562
- Pafah1b1 (platelet-activating factor acetylhydrolase 1b, regulatory subunit 1): located in, IDA PMID:11056530
- Palld (palladin, cytoskeletal associated protein): located in, IDA PMID:11438925; IDA PMID:11553711; IEA
- Pclo (piccolo (presynaptic cytomatrix protein)): located in, IDA PMID:11182086
- Pink1 (PTEN induced kinase 1): located in, IDA PMID:22238344
- Ppfia1 (PPFI scaffold protein A1): located in, IDA PMID:12629171
- Ppp1r2 (protein phosphatase 1, regulatory (inhibitor) subunit 2): located in, IDA PMID:12270929
- Ppp1r9a (protein phosphatase 1, regulatory subunit 9A): located in, IDA PMID:16525025
- Ppp1r9b (protein phosphatase 1, regulatory subunit 9B): located in, IDA PMID:12270929
- Prex1 (phosphatidylinositol-3,4,5-trisphosphate-dependent Rac exchange factor 1): located in, IDA PMID:18697831
- Ptbp2 (polypyrimidine tract binding protein 2): located in, IDA PMID:12038983
- Ptk2b (protein tyrosine kinase 2 beta): located in, IDA (exists during hippocampus development) PMID:10583467; IDA PMID:15128873
- Ptprf (protein tyrosine phosphatase, receptor type, F): located in, IDA PMID:9604206
- Ptprz1 (protein tyrosine phosphatase, receptor type Z1): located in, IDA PMID:8702927
- Rac3 (Rac family small GTPase 3): located in, IDA PMID:16525025; IEA; ISO
- Rapgef3 (Rap guanine nucleotide exchange factor 3): located in, IDA PMID:18583150
- Rapgef4 (Rap guanine nucleotide exchange factor 4): located in, IDA PMID:18583150
- Rasgrf1 (RAS protein-specific guanine nucleotide-releasing factor 1): located in, ISO; ISS PMID:17135267
- Reg1a (regenerating family member 1 alpha): located in, IDA PMID:22158612
- Rufy3 (RUN and FYVE domain containing 3): located in, IDA PMID:17439943; IEA; ISO
- Sdc3 (syndecan 3): located in, IDA PMID:9553134
- Shank2 (SH3 and multiple ankyrin repeat domains 2): located in, IDA PMID:10958799; IEA
- Sirt1 (sirtuin 1): located in, IDA PMID:23475611
- Slc2a13 (solute carrier family 2 member 13): located in, IDA PMID:14749729
- Snap25 (synaptosome associated protein 25): located in, IDA PMID:16598260
- Snca (synuclein alpha): located in, IDA PMID:12821390; IEA; ISO
- Sncb (synuclein, beta): located in, IDA PMID:12821390
- Ssh1 (slingshot protein phosphatase 1): located in, IDA PMID:15660133
- Stim1 (stromal interaction molecule 1): located in, IDA PMID:22712562
- Stmn2 (stathmin 2): is active in, IBA | located in, IDA PMID:16618812; IEA; ISO
- Stx3 (syntaxin 3): located in, IDA PMID:16598260
- Tenm2 (teneurin transmembrane protein 2): located in, ISS; IEA
- Thy1 (Thy-1 cell surface antigen): located in, IDA PMID:10601014
- Timp2 (TIMP metallopeptidase inhibitor 2): located in, IDA PMID:15901773
- Tmod2 (tropomodulin 2): located in, IDA PMID:8886980
- Tor1a (torsin family 1, member A): located in, IDA PMID:14970196; IEA
- Trpc5 (transient receptor potential cation channel, subfamily C, member 5): located in, IDA PMID:12858178
- Trpv4 (transient receptor potential cation channel, subfamily V, member 4): located in, IDA PMID:20657843
- Tsc1 (TSC complex subunit 1): located in, IDA PMID:12226091
- Tsc2 (TSC complex subunit 2): located in, IDA PMID:14559897
- Tshz3 (teashirt zinc finger homeobox 3): located in, IDA PMID:19343227; IEA
- Utrn (utrophin): located in, IDA PMID:10923681

Genes annotated directly: located in, IEA; ISO (15):
Lrig2 Setx Nrsn1 Myh14 Lrrk2 Wdr47 Crmp1 Usp9x Frmd7 Zpr1 Abitram Copa Syap1 Zfp804a Dynlt1

Genes annotated directly: located in, ISO (28):
Ang Auts2 Boc Cnr1 Copg2 Crtac1 Cxcr4 Dctn2 Flna Gsk3b Ighmbp2 Lrrtm1 Map3k12 Myh10 Neo1 Otx2 Pak1 Pcdh9 Rtn4r Smn1 Snx18 Tnk2 Tpm3 Tubb4a Tubb4b
Tubb5 Tubb6 Twf2

Genes annotated directly: located in, IEA (28):
AABR07013776.1, Abi1, Adgrl1, Atcay, Basp1, C9orf72, Cyth2, Eps8, Exoc3, Exoc6, Exoc8, Gpm6a, Igf2bp1, Kif21a, Kif21b, L1cam, Mapk8ip3, Myo9a, Ndrg2, Ngef, Ngfr, Ptprs, Sigmar1, Sirt2, Stmn3,
Stmn4, Tbc1d24, Whrn

Genes annotated directly: located in, ISS; IEA; ISO (8):
Dbn1 Tubb3 Fgf13 Cib1 Unc5c Shtn1 Psen1 Dscam

Further genes annotated to more specific terms (43):
- Zfyve27 (zinc finger FYVE-type containing 27)
- Src (SRC proto-oncogene, non-receptor tyrosine kinase)
- Cobl (cordon-bleu WH2 repeat protein)
- Nrxn1 (neurexin 1)
- Lrp1 (LDL receptor related protein 1)
- Trpv2 (transient receptor potential cation channel, subfamily V, member 2)
- Nectin1 (nectin cell adhesion molecule 1)
- Agrn (agrin)
- Scn11a (sodium voltage-gated channel alpha subunit 11)
- Trak2 (trafficking kinesin protein 2)
- Disc1 (DISC1 scaffold protein)
- Map2 (microtubule-associated protein 2)
- Kif5c (kinesin family member 5C)
- Limk1 (LIM domain kinase 1)
- Lrp1b (LDL receptor related protein 1B)
- Hdac5 (histone deacetylase 5)
- Flrt3 (fibronectin leucine rich transmembrane protein 3)
- Pard6a (par-6 family cell polarity regulator alpha)
- Lamp5 (lysosome associated membrane protein 5)
- Nin (ninein)
- Hsp90aa1 (heat shock protein 90 alpha family class A member 1)
- Dcc (DCC netrin 1 receptor)
- Kif5a (kinesin family member 5A)
- Rtn4 (reticulon 4)
- Epha4 (Eph receptor A4)
- Taok2 (TAO kinase 2)
- Tiam1 (TIAM Rac1 associated GEF 1)
- Pard3 (par-3 family cell polarity regulator)
- Lrp2 (LDL receptor related protein 2)
- Smo (smoothened, frizzled class receptor)
- Kif5b (kinesin family member 5B)
- Hsp90ab1 (heat shock protein 90 alpha family class B member 1)
- Mapk8ip1 (mitogen-activated protein kinase 8 interacting protein 1)
- Trak1 (trafficking kinesin protein 1)
- Fkbp4 (FKBP prolyl isomerase 4)
- Ndel1 (nudE neurodevelopment protein 1-like 1)
- Ptch1 (patched 1)
- Exoc7 (exocyst complex component 7)
- Arpc3 (actin related protein 2/3 complex, subunit 3)
- Ywhae (tyrosine 3-monooxygenase/tryptophan 5-monooxygenase activation protein, epsilon)
- Olfm1 (olfactomedin 1)
- Clasp2 (cytoplasmic linker associated protein 2)
- Cyfip1 (cytoplasmic FMR1 interacting protein 1)
